# regulation of interleukin-1 secretion

Organism: Homo sapiens
Source: Harmonizome dataset GO Biological Process Annotations 2015
Set type: biological process

Any process that modulates the frequency, rate or extent of the regulated release of interleukin-1 from a cell. (Gene Ontology, GO_0050704)

Genes (24):
SAA1, CCR7, IFNAR1, NLRP12, CARD8, AIM2, NLRP1, CASP1, WNT5A, CCL19, P2RX7, TRIM16, NLRP2, IFNG, PYCARD, PANX1, PYDC1, FOXP1, CASP5, CCL3, NOD2, NLRP3, APOA1, GAS6

Link: http://amigo.geneontology.org/amigo/term/GO:0050704
